Gene set: PMC5078092-oncotarget-07-33257.nxml--OMO-UP
Species: Homo sapiens
Database: Enrichr library Rummagene signatures
Study: PMC5078092
Set type: gene sets mined from supplementary tables of open-access papers
Resource: https://rummagene.com/

Labelled up (23):
ANKRD37, ATP6V0E1, CIB2, DHRS13, DHX58, DYNLL1, EFEMP2, FAM131C, FLOT2, GPRC5A, GSG1, MAP1S, NUDCD1, P4HTM, PDZD7, PPM1J, PRICKLE3, RNASE4, SERTAD1, SH3BGRL3, SHISA4, SURF4, UBC
